Organism: Homo sapiens
Source: Harmonizome dataset HMDB Metabolites of Enzymes
Set type: metabolite
Association: protein-metabolite associations by manual literature curation
Measurement: association by literature curation

Genes (34):
- APOA1 (apolipoprotein A1)
- APOA4 (apolipoprotein A4)
- APOA5 (apolipoprotein A5)
- APOB (apolipoprotein B)
- APOC3 (apolipoprotein C3)
- APOE (apolipoprotein E)
- CD36 (CD36 molecule (CD36 blood group))
- CEL (carboxyl ester lipase)
- CES1 (carboxylesterase 1)
- CETP (cholesteryl ester transfer protein)
- CPT1A (carnitine palmitoyltransferase 1A)
- CPT1B (carnitine palmitoyltransferase 1B)
- CPT2 (carnitine palmitoyltransferase 2)
- DGAT1 (diacylglycerol O-acyltransferase 1)
- DGAT2 (diacylglycerol O-acyltransferase 2)
- LIPA (lipase A, lysosomal acid type)
- LIPC (lipase C, hepatic type)
- LIPE (lipase E, hormone sensitive type)
- LIPF (lipase F, gastric type)
- LIPG (lipase G, endothelial type)
- LPL (lipoprotein lipase)
- MGLL (monoglyceride lipase)
- MOGAT1 (monoacylglycerol O-acyltransferase 1)
- MOGAT2 (monoacylglycerol O-acyltransferase 2)
- MOGAT3 (monoacylglycerol O-acyltransferase 3)
- MTTP (microsomal triglyceride transfer protein)
- P4HB (prolyl 4-hydroxylase subunit beta)
- PLB1 (phospholipase B1)
- PNLIP (pancreatic lipase)
- PNLIPRP1 (pancreatic lipase related protein 1)
- PNLIPRP2 (pancreatic lipase related protein 2 (gene/pseudogene))
- PNPLA3 (patatin like domain 3, 1-acylglycerol-3-phosphate O-acyltransferase)
- PNPLA4 (patatin like domain 4, phospholipase and triacylglycerol lipase)
- SLC27A1 (solute carrier family 27 member 1)

Gene list: TG(20:3n6/18:3(6Z,9Z,12Z)/o-18:0)
Link: http://www.hmdb.ca/metabolites/HMDB53856
